Organism: Homo sapiens
Source: Harmonizome dataset GeneSigDB Published Gene Signatures
Set type: PubMedID
Association: gene-PubMedID associations by PubMedID of publication reporting gene signature
Measurement: association by data aggregation

Genes (14):
C3AR1, CD200, CD34, EGFL7, F2R, FLT3, GAS7, ITGB7, KIT, MYEF2, PTPRM, SIRPA, TNFSF13, UBE2V1

Gene set: 15668952-Table2
Study: PMID:15668952
Link: http://genesigdb.org/genesigdb/signaturedetail.jsp?signatureId=15668952-Table2
